negative regulation of interleukin-13 production
Sus scrofa, Gene Ontology annotations

Any process that stops, prevents, or reduces the frequency, rate, or extent of interleukin-13 production.

Identifier: GO:0032696
Synonyms: down regulation of interleukin-13 production; down-regulation of interleukin-13 production; downregulation of interleukin-13 production; negative regulation of IL-13 production
Parent terms: is a negative regulation of cytokine production; is a regulation of interleukin-13 production
Regulates: negatively regulates interleukin-13 production
Aspect: biological process
Evidence codes: IEA electronic annotation

Genes annotated directly (3):
- ARG2 (arginase 2): involved in, IEA
- IL29 (interleukin 29 (interferon, lambda 1)): involved in, IEA
- LEF1 (lymphoid enhancer binding factor 1): involved in, IEA
